Gene class: Lung - Fibroblasts_2 (cell type enriched in tissue)
Species: Homo sapiens
Database: Human Protein Atlas

Genes (136):
VWCE, CTHRC1, LPAR4, ELOVL2, COL1A2, TCEAL5, BICC1, PLTP, IGF1, LRRN4CL, BRINP3, SPOCK1, OGN, TCF23, GDF6, CGREF1, FMO1, DOK5, VIT, CPXM1, MMP16, KIAA1755, IGFBP6, CFH, CPZ,
EFEMP1, ANK2, COL15A1, PODN, CXCL12, ARMH4, ADAMTSL1, IGDCC4, GASK1A, IL17RD, HHIPL1, C3, ADAMTS16, SCARA3, HOXC5, GREB1, BNC2, OAF, TENM3, OSR2, TSHZ2, RSPO3, SCRG1, GAS7, FBLN2,
NGFR, PLA2G2A, KLHL4, LRRC17, NOVA1, STK32B, PTGFRN, HOXC4, FBLN1, BOC, HOXC6, DCLK1, GPX8, C7, CTSK, CALHM2, TBX18, COL1A1, GLP2R, PTGIS, EPHA3, SMO, SLC17A7, SAMD11, NT5E,
PDGFRL, RARRES1, CLEC11A, MFAP5, TPBG, NUDT10, CILP, OLFM1, CLU, CCDC80, FKBP10, CERCAM, CXCL14, FLRT2, RCN3, COL6A1, COL5A1, HTRA1, MAP1A, RAB3IL1, XPNPEP2, GLI1, SFRP4, COL14A1, MMP2,
MEIS3, MEOX1, FAM43B, DLG2, THY1, SCARA5, SRRM3, P4HA3, NRXN2, SERPINF1, RGMA, COL5A2, SNED1, GRIA3, CADM3, LXN, OSR1, ZNF521, PCOLCE, KCNE4, FAIM2, BACE2, SFRP2, FBN1, ADAM23,
CACNA1G, CPXM2, CNTFR, B3GNT9, LRP1, SFRP1, DNM1, PHYHIP, SLC1A7, C1S, C1R
